Gene set: PMC11462941-CAS-115-2947-s001.pdf-136-HES1_HES1
Species: Homo sapiens
Database: Harmonizome dataset Rummagene Transcription Factor Associations 2026
Study: PMC11462941
Set type: transcription factor
Association: gene-transcription factor associations from automated text-mining of biomedical literature
Measurement: association by text-mining

Genes (42):
ABRACL, ADCY3, ANKRD26, ATP1A3, BRMS1, BTD, CASKIN1, CLEC18A, EIF2AK3, EPB41L4A, FEM1A, FN3K, G6PD, H3C10, HECTD1, HSPA5, KIAA0232, KIF18A, LIMA1, MAIP1, MED14, NAPG, NCBP2AS2, NFATC4, ORMDL1,
PAM, PTAFR, PUS7L, RPL18, SIPA1L1, SPART, STARD3NL, TAF1D, TCERG1L, TNFAIP1, TRAF5, TRAPPC8, UNKL, USP42, YIPF6, ZNF444, ZNF551
